# regulation of activated T cell proliferation

Organism: Macaca mulatta
Source: Gene Ontology annotations
Aspect: biological process
Evidence codes: ISS sequence or structural similarity

Any process that modulates the frequency, rate or extent of activated T cell proliferation.

Genes annotated directly (1):
- RIPK3 (receptor interacting serine/threonine kinase 3): involved in, ISS

Further genes annotated to more specific terms (24):
- A0A1D5QGH4
- AGER (advanced glycosylation end-product specific receptor)
- ARG1 (arginase 1)
- CD274 (CD274 molecule)
- CRTAM (cytotoxic and regulatory T cell molecule)
- FADD (Fas associated via death domain)
- HHLA2 (HHLA2 member of B7 family)
- ICOSLG (inducible T cell costimulator ligand)
- IGF1 (insulin like growth factor 1)
- IGF2 (insulin like growth factor 2)
- IGFBP2 (insulin like growth factor binding protein 2)
- IL12B (interleukin 12B)
- IL12RB1 (interleukin 12 receptor subunit beta 1)
- IL18 (interleukin 18)
- IL23A (interleukin 23 subunit alpha)
- IL2RA (interleukin 2 receptor subunit alpha)
- LAPTM5 (lysosomal protein transmembrane 5)
- PDCD1LG2 (programmed cell death 1 ligand 2)
- PRKAR1A (protein kinase cAMP-dependent type I regulatory subunit alpha)
- PRNP (prion protein)
- PYCARD (PYD and CARD domain containing)
- RC3H1 (ring finger and CCCH-type domains 1)
- TMIGD2 (transmembrane and immunoglobulin domain containing 2)
- TNFSF9 (TNF superfamily member 9)

Identifier: GO:0046006
Synonyms: regulation of activated T lymphocyte proliferation; regulation of activated T-cell proliferation; regulation of activated T-lymphocyte proliferation
Parent terms: is a regulation of T cell proliferation
Regulates: regulates activated T cell proliferation
Child terms with annotated genes: positive regulation of activated T cell proliferation (15); negative regulation of activated T cell proliferation (9)
